GOBP_POSITIVE_REGULATION_OF_LIPOPROTEIN_TRANSPORT
Homo sapiens, MSigDB 2026.2.Hs, GO biological process

positive regulation of lipoprotein transport

Exact source: GO:0140077

Members (5):
- RXRA (retinoid X receptor alpha)
- PGRMC1 (progesterone receptor membrane component 1)
- APOE (apolipoprotein E)
- PPARG (peroxisome proliferator activated receptor gamma)
- TMEM97 (transmembrane protein 97)
